microRNA set: oligopeptide transport (GO:0006857)
Species: Mus musculus
Database: miEAA, GO Annotations indirect mature

microRNAs (25):
mmu-miR-3089-5p, mmu-miR-5108, mmu-miR-804, mmu-miR-1195, mmu-miR-3082-5p, mmu-miR-139-5p, mmu-miR-875-3p, mmu-miR-298-5p, mmu-miR-698-3p, mmu-miR-1199-5p, mmu-miR-10a-5p, mmu-miR-339-5p, mmu-miR-1192, mmu-miR-759, mmu-miR-709, mmu-miR-706, mmu-miR-362-5p, mmu-miR-875-5p, mmu-miR-495-3p, mmu-miR-5135, mmu-miR-665-3p, mmu-miR-1934-5p, mmu-miR-10b-5p, mmu-let-7b-5p, mmu-miR-3105-5p
